gluconeogenesis
Canis lupus familiaris, Gene Ontology annotations

The formation of glucose from noncarbohydrate precursors, such as pyruvate, amino acids and glycerol.

Identifier: GO:0006094
Synonyms: glucose biosynthesis; glucose biosynthetic process
Parent terms: is a glucose metabolic process; is a hexose biosynthetic process
Aspect: biological process
Evidence codes: IBA biological aspect of ancestor; IEA electronic annotation

Genes annotated directly (3):
- A0A8I3MNX6: involved in, IEA; IBA
- PC (pyruvate carboxylase): involved in, IEA; IBA
- PCK1 (phosphoenolpyruvate carboxykinase 1): involved in, IEA; IBA

Genes annotated directly: involved in, IEA (11):
GPI, PGK2, SLC25A11, GAPDH, FBP1, CRY1, CRTC2, PGAM1, PCK2, GOT1, PPARGC1A

Genes annotated directly: involved in, IBA; IEA (6):
- FBP2 (fructose-bisphosphatase 2)
- G6PC1 (glucose-6-phosphatase catalytic subunit 1)
- G6PC2 (glucose-6-phosphatase catalytic subunit 2)
- G6PC3 (glucose-6-phosphatase catalytic subunit 3)
- PGK1 (phosphoglycerate kinase 1)
- TPI1 (triosephosphate isomerase 1)
